kinesin complex
Sus scrofa, Gene Ontology annotations

Any complex that includes a dimer of molecules from the kinesin superfamily, a group of related proteins that contain an extended region of predicted alpha-helical coiled coil in the main chain that likely produces dimerization. The native complexes of several kinesin family members have also been shown to contain additional peptides, often designated light chains as all of the noncatalytic subunits that are currently known are smaller than the chain that contains the motor unit. Kinesin complexes generally possess a force-generating enzymatic activity, or motor, which converts the free energy of the gamma phosphate bond of ATP into mechanical work.

Identifier: GO:0005871
Parent terms: is a microtubule associated complex
Child terms with annotated genes: plus-end kinesin complex (1); kinesin II complex (4)
Aspect: cellular component
Evidence codes: IBA biological aspect of ancestor; IEA electronic annotation

Genes annotated directly: part of, IBA (29):
- KIF27 (kinesin family member 27)
- KIF2A (kinesin family member 2A)
- KIF21A (kinesin family member 21A)
- KIFC2 (kinesin family member C2)
- KIF20B (kinesin family member 20B)
- KIF2C (kinesin family member 2C)
- KIF1C (kinesin family member 1C)
- KIF12 (kinesin family member 12)
- KIF18A (kinesin family member 18A)
- KIF23 (kinesin family member 23)
- KIF7 (kinesin family member 7)
- KIF15 (kinesin family member 15)
- KIF20A (kinesin family member 20A)
- KIF5B (kinesin family member 5B)
- KIF2B (kinesin family member 2B)
- KIF19 (kinesin family member 19)
- LOC110259833 (kinesin-like protein KIF19)
- KIF17 (kinesin family member 17)
- KIF9 (kinesin family member 9)
- KIF18B (kinesin family member 18B)
- KIF3C (kinesin family member 3C)
- KIF3A (kinesin family member 3A)
- KIF22 (kinesin family member 22)
- KIF3B (kinesin family member 3B)
- A0A287AYW1
- KIFC1 (kinesin family member C1)
- F1SBY7
- KIF5C (kinesin family member 5C)
- KIF16B (kinesin family member 16B)

Genes annotated directly: part of, IEA (6):
KIFAP3, KIFC3, KLC1, KLC2, KLC3, KLC4

Further genes annotated to more specific terms (1):
BORCS5
